Compounds and their targets, Probes & Drugs
Organism: Homo sapiens

PD138625: PTGES (covalent; biochemical pActivity 5.7; cellular pActivity 5.7)
PD138626: PTGES (covalent; biochemical pActivity 5.7; cellular pActivity 5.7)
PD138627: PTGES (covalent; biochemical pActivity 5.7; cellular pActivity 5.7)
PD138810: PTGES (covalent; biochemical pActivity 5.7; cellular pActivity 5.7)
PD138811: PTGES (covalent; biochemical pActivity 5.7; cellular pActivity 5.7)
PD138812: PTGES (covalent; biochemical pActivity 5.7; cellular pActivity 5.7)
PD138624: PTGES (covalent; biochemical pActivity 5.99; cellular pActivity 5.99)
PD138813: PTGES (covalent; biochemical pActivity 6.03; cellular pActivity 6.03)
Crisdesalazine: PTGES (inhibitor; biochemical pActivity 6.6)
CAY10678: PTGES (inhibitor; biochemical pActivity 6.9)
zaloglanstat: PTGES (inhibitor; biochemical pActivity 7.3)
FRILUGLANSTAT: PTGES (inhibitor; biochemical pActivity 8.04; cellular pActivity 8.18)
AGU654: PTGES (inhibitor; biochemical pActivity 8.54; cellular pActivity 8.54)
vipoglanstat: PTGES (inhibitor; biochemical pActivity 8.7)
ARTENIMOL: PTGES2 (biochemical pActivity 5.02); SERCA (antagonist)
ARTESUNATE: PTGES2 (biochemical pActivity 5.8); EXP-1 (inhibitor)
PMID28627961-Compound-41: PTGES2 (biochemical pActivity 7.66)
compound 30 [PMID: 15953724]: PTGES2 (inhibitor; biochemical pActivity 6.0); TBXAS1 (biochemical pActivity 6.02); PTGES (inhibitor; biochemical pActivity 8.52; cellular pActivity 6.02)
CARBOPROST: PTGFR (agonist, modulator; drug target); PTGER1 (agonist)
L 888607: PTGFR (agonist; biochemical pActivity 5.0); PTGDR2 (agonist; biochemical pActivity 9.1; cellular pActivity 9.1)
Sepetaprost: PTGFR (agonist; biochemical pActivity 6.64); PTGER3 (agonist; biochemical pActivity 8.0; drug target)
AL12180: PTGFR (agonist; biochemical pActivity 7.8)
tafluprost acid: PTGFR (agonist; biochemical pActivity 9.28)
AL-12182: PTGFR (agonist; drug target)
AL-8810: PTGFR (antagonist, partial agonist; biochemical pActivity 6.66); RAB9A (biochemical pActivity 4.8)
AS604872: PTGFR (antagonist; biochemical pActivity 7.5)
UF-021: PTGFR (biochemical pActivity 5.23)
PD021107: PTGFR (biochemical pActivity 5.3; cellular pActivity 6.37); TBXA2R (biochemical pActivity 4.52); PTGER2 (cellular pActivity 5.31)
PGF2ALPHA-IE: PTGFR (biochemical pActivity 5.49); SLCO2A1 (biochemical pActivity 5.3)
LATANOPROST: PTGFR (biochemical pActivity 7.04; cellular pActivity 7.46)
ENPROSTIL: PTGFR (biochemical pActivity 7.06); PTGER1 (biochemical pActivity 7.09); PTGER3 (biochemical pActivity 7.92)
PD128371: PTGFR (biochemical pActivity 7.32; cellular pActivity 7.35)
LATANOPROST: PTGFR (biochemical pActivity 7.4); PTGER3 (biochemical pActivity 5.19); PTGER1 (biochemical pActivity 5.42)
PDC31: PTGFR (biochemical pActivity 7.89)
FLUPROSTENOL: PTGFR (biochemical pActivity 8.64); PTGER3 (biochemical pActivity 6.15)
EBOPIPRANT: PTGFR (biochemical pActivity 9.0; cellular pActivity 9.0)
PD192434: PTGFR (cellular pActivity 7.8); PTGER3 (cellular pActivity 9.05)
BERAPROST: PTGIR (agonist)
TAPROSTENE: PTGIR (agonist, partial agonist; biochemical pActivity 8.0)
EP 157: PTGIR (agonist; biochemical pActivity 5.32)
